Gene set: clotrimazole BOSS
Species: Homo sapiens
Database: Enrichr library DSigDB
Set type: genes related to a drug: targets, kinase assay hits, perturbation signatures and literature links
Resource: http://tanlab.ucdenver.edu/DSigDB/DSigDBv1.0/

Genes (53):
- AHR (aryl hydrocarbon receptor)
- ABCB1 (ATP binding cassette subfamily B member 1)
- KCNH2 (potassium voltage-gated channel subfamily H member 2)
- NPSR1 (neuropeptide S receptor 1)
- GMNN (geminin DNA replication inhibitor)
- CYP2C9 (cytochrome P450 family 2 subfamily C member 9)
- TDP1 (tyrosyl-DNA phosphodiesterase 1)
- ATXN2 (ataxin 2)
- ESR1 (estrogen receptor 1)
- CFL1 (cofilin 1)
- NFE2L2 (NFE2 like bZIP transcription factor 2)
- HSP90AA1 (heat shock protein 90 alpha family class A member 1)
- CDK1 (cyclin dependent kinase 1)
- SLC12A5 (solute carrier family 12 member 5)
- HSPB1 (heat shock protein family B (small) member 1)
- SLC52A2 (solute carrier family 52 member 2)
- THPO (thrombopoietin)
- KDM4A (lysine demethylase 4A)
- HLP (hyperkeratosis lenticularis perstans)
- CYP2D6 (cytochrome P450 family 2 subfamily D member 6 (gene/pseudogene))
- AVPR2 (arginine vasopressin receptor 2)
- PPARD (peroxisome proliferator activated receptor delta)
- CYP19A1 (cytochrome P450 family 19 subfamily A member 1)
- NR1I3 (nuclear receptor subfamily 1 group I member 3)
- GLP1R (glucagon like peptide 1 receptor)
- CYP2C19 (cytochrome P450 family 2 subfamily C member 19)
- TSHR (thyroid stimulating hormone receptor)
- ADRB2 (adrenoceptor beta 2)
- TRPM2 (transient receptor potential cation channel subfamily M member 2)
- KCNQ1 (potassium voltage-gated channel subfamily Q member 1)
- DRD1 (dopamine receptor D1)
- HIF1A (hypoxia inducible factor 1 subunit alpha)
- JUN (Jun proto-oncogene, AP-1 transcription factor subunit)
- IKZF1 (IKAROS family zinc finger 1)
- KCNK9 (potassium two pore domain channel subfamily K member 9)
- SLC25A20 (solute carrier family 25 member 20)
- CYTH2 (cytohesin 2)
- PPARG (peroxisome proliferator activated receptor gamma)
- AR (androgen receptor)
- CYP1A2 (cytochrome P450 family 1 subfamily A member 2)
- CBX1 (chromobox 1)
- BAZ2B (bromodomain adjacent to zinc finger domain 2B)
- MAPK1 (mitogen-activated protein kinase 1)
- CYP2C8 (cytochrome P450 family 2 subfamily C member 8)
- PPP1CA (protein phosphatase 1 catalytic subunit alpha)
- CYP3A4 (cytochrome P450 family 3 subfamily A member 4)
- NR3C1 (nuclear receptor subfamily 3 group C member 1)
- TP53 (tumor protein p53)
- CYP2B6 (cytochrome P450 family 2 subfamily B member 6)
- NR1H4 (nuclear receptor subfamily 1 group H member 4)
- KCNK3 (potassium two pore domain channel subfamily K member 3)
- GPR55 (G protein-coupled receptor 55)
- CYGB (cytoglobin)
